Set: histone serine kinase activity
Species: Homo sapiens
Database: Harmonizome dataset GO Molecular Function Annotations 2015
Description: Catalysis of the transfer of a phosphate group to a serine residue of a histone. Histones are any of a group of water-soluble proteins found in association with the DNA of plant and animal chromosomes. (Gene Ontology, GO_0035174)
Link: http://amigo.geneontology.org/amigo/term/GO:0035174
Set type: molecular function

Genes (9):
- ATM (ATM serine/threonine kinase)
- RPS6KA4 (ribosomal protein S6 kinase A4)
- VRK1 (VRK serine/threonine kinase 1)
- AURKA (aurora kinase A)
- PRKAA2 (protein kinase AMP-activated catalytic subunit alpha 2)
- AURKC (aurora kinase C)
- PRKAA1 (protein kinase AMP-activated catalytic subunit alpha 1)
- AURKB (aurora kinase B)
- RPS6KA5 (ribosomal protein S6 kinase A5)
